Organism: Homo sapiens
Source: Harmonizome dataset GeneRIF Biological Term Annotations
Set type: biological term
Association: gene-biological term associations from literature-supported statements describing functions of genes
Measurement: association by literature curation

Genes (114):
AGER, BCL2L11, BGN, CAMP, CCL17, CCL3, CCL5, CD14, CD22, CD274, CD300LF, CD38, CD74, CXCL8, CYP2C19, DCD, DCST2, DCSTAMP, DDIT3, DEFB4A, DOK3, DUSP1, DZIP3, EIF2AK2, F2RL1,
FLG, GNAI2, HAVCR2, HCAR1, HIF1A, HMGB1, IDO1, IFNA1, IFNA2, IFNB1, IFNG, IFNL1, IKBKE, IL10, IL12A, IL1B, IL6, IRAK1, IRAK2, IRAK4, IRF3, IRF8, ITGAM, ITGB2, JAG1,
LBP, LGALS9, LY96, MAPK7, MIR124-1, MIR124-2, MIR124-3, MIRLET7B, MYD88, NFKB1, NFKBIZ, NGF, NLRC3, NOD1, NOD2, NTRK1, OS9, P2RX7, PLTP, PRTN3, PTPN1, RHOA, RIGI, S100A8, S100A9,
SELL, SF3A1, SIGIRR, SIGLEC1, SIRPA, SLC46A1, SLC5A1, SNCA, SOCS1, SOCS3, STAT1, TAC1, TICAM1, TICAM2, TIMP1, TIRAP, TLR1, TLR10, TLR2, TLR3, TLR4, TLR5, TLR6, TLR7, TLR8,
TLR9, TNF, TNFAIP3, TP53, TRAF6, TRAFD1, TREM1, TRIM24, TSLP, TUT4, UNC93B1, USP7, XBP1, ZC3H12D

Set: tlr
